Cell type: Effector CD8+ T cell, Bronchial vessel
Species: Homo sapiens
Database: CellMarker 2.0
Cell Ontology: CL:0001050
Papers: A molecular cell atlas of the human lung from single-cell RNA sequencing. Nature 2020 (PMID 33208946)
Tissue: Bronchial vessel
Condition: normal

Marker genes (4):
- DUSP2 (dual specificity phosphatase 2): experiment (PMID 33208946)
- GZMK (granzyme K): experiment (PMID 33208946)
- CD3E (CD3 epsilon subunit of T-cell receptor complex): experiment (PMID 33208946)
- CD8A (CD8 subunit alpha): experiment (PMID 33208946)
